Cell type: Neutrophils, Adipose
Species: Mus musculus
Database: singleCellBase
Papers: TREM2 Modulation Remodels the Tumor Myeloid Landscape Enhancing Anti-PD-1 Immunotherapy
Tissue: Adipose

Markers, PMID 32783918 (1):
S100a8
